Organism: Rattus norvegicus
Source: Rat Genome Database disease ontology annotations
Evidence codes: ISO sequence orthology

Genes annotated directly (1):
- Magel2 (MAGE family member L2): ISO from ClinVar PMID:25473036

Disease: Respiratory Acidosis
Respiratory retention of carbon dioxide. It may be chronic or acute.
Identifier: DOID:9003954
Synonyms: Respiratory Acidoses
Parent terms: is a respiratory failure; is a Acidoses
